GOBP_NATURAL_KILLER_CELL_PROLIFERATION
Homo sapiens, MSigDB 2026.2.Hs, GO biological process

natural killer cell proliferation

Exact source: GO:0001787

Members (15):
EMP2, IL18, IL23R, HLA-E, SLAMF1, ELF4, IL12RB1, IL12B, IL12RB2, FLT3LG, FCGR3A, LEP, PTPN22, IL12A, IL23A
